Disease: Transient Neonatal Cyanosis
Species: Homo sapiens
Database: Rat Genome Database disease ontology annotations
Identifier: DOID:9006812
Synonyms: TNCY
Parent terms: is a Cyanosis
Evidence codes: IAGP association of genotype and phenotype

Genes annotated directly (1):
- HBG2 (hemoglobin subunit gamma 2): IAGP from ClinVar; IAGP from OMIM; IAGP from ClinVar PMID:22935660; 1 more
